Kinase: STK4 (serine/threonine kinase 4)
Organism: Homo sapiens
Source: KEA3, mentha library
Content: binding partners from mentha

Interacting proteins (192):
CLTC H2BC21 HAL DNAJA1 CCT7 RASSF3 FBXW11 NEDD4 KIF3C CALML5 ERC1 CSRP2 AKAP12 LTF EPPK1 AFG2B CEP43 XRCC6 XPO6 CKAP5 LATS1 TUBA1C ARHGAP1 MCM7 TUBA3D
PIGR HSPA5 RPS3 RASSF1 EEF1A2 CASP3 EIF3CL RASSF4 RANBP2 HSPA7 ILK SH3GLB2 STRN H1-2 GABARAP STRIP1 RPL4 PHGDH DUSP9 CTTNBP2NL ELAVL1 STK4 DDX3X CCT8 CTNNB1
HDLBP FGFR1OP2 TUBB4B HSPA2 ALB TP53 KIF3B EIF3B CDC37 AZGP1 PIH1D1 SMR3B SPTAN1 KIF2B FEN1 IPO7 GABARAPL1 PARVB DDX5 MOB4 EGLN3 ARF4 HUWE1 RASSF2 STK3
GTF2I CSE1L IPO5 HSPB1 PKM PABPC1 AKT1 TAOK1 MOB1A SIRT1 PTBP1 VAPA TCP1 VAPB JCHAIN TUBB1 PRDX2 RPS4X MCCC2 MAP1S GAPDH NUCLEOLIN PICK1 IL2RG FOXO3
RANGAP1 PAK3 SOD2 THAP12 SULT1A1 H2AX LCN1 ARHGAP18 MAP2K4 CDK3 AURKB SNX5 MSH2 CNKSR1 ACACA STAT3 IPO4 DRG1 KIF2C MOB1B ARF1 COPB1 TUBA4A KIF2A HSPA1L
HSP90AA1 CUL5 RASSF5 DAXX GGCT ZNF133 MAP1LC3B SQSTM1 ZNF695 COPG1 MTHFD1 DYRK2 YWHAG IQGAP1 SLX4IP TUBB6 NCCRP1 HSPA9 MAP1B S100A13 FLG STAT1 RASSF6 COPA COA1
SRP54 PRDX1 STRN3 KPNB1 DDIT4L STRN4 FOXO1 MSH6 SGMS1 MAP1LC3A HSPA6 CAND1 LATS2 HSPA1B XPO1 MAP1LC3C SNRNP200 SLMAP TGM3 IGLC1 MCM4 ANXA2P2 SAV1 XRCC5 PARP1
UBB ZRSR2 RAB8A MCCC1 ANXA1 BTRC ACTBL2 NEURL4 HSPA8 CCT3 ABL1 MCM3 RPS18 GABARAPL2 IGHA1 ADCYAP1 IQGAP2
